Phenotype: browned white adipose tissue morphology
Species: Mus musculus
Database: Mouse Genome Informatics, Mammalian Phenotype annotations of single-gene genotypes
Description: white adipose tissue displays a morphology more closely resembling brown adipose tissue (eg. multilocular droplets, decreased lipid droplet size) including the emergence or brown or beige adipocytes in white adipose tissue; this may represent adaptation to increased thermogenic demand, exercise, injury (thermal injury), and/or disease (cancer)
Identifier: MP:0020521
Synonyms: beiging of WAT; beiging of white adipose tissue; browning of WAT; browning of white adipose tissue; WAT beiging; WAT browning
Parent terms: is a abnormal white adipose tissue morphology

Genes whose perturbation gives this phenotype (3):
- Alkal2 (ALK and LTK ligand 2): Alkal2<tm1Schl>/Alkal2<tm1Schl> PMID:35412887; Alkal2<tm1a(EUCOMM)Hmgu>/Alkal2<tm1a(EUCOMM)Hmgu> PMID:35412887
- Abhd6 (abhydrolase domain containing 6): Abhd6<tm1a(EUCOMM)Hmgu>/Abhd6<tm1a(EUCOMM)Hmgu> PMID:26997277
- Pnpla7 (patatin-like phospholipase domain containing 7): Pnpla7<tm1.2Murm>/Pnpla7<tm1.2Murm> PMID:36719796
